Phenotype: decreased bone marrow cell number
Species: Rattus norvegicus
Database: Rat Genome Database, Mammalian Phenotype annotations
Description: decreased number of cells that make up the core cavities of bones when compared to the normal state
Identifier: MP:0000333
Synonyms: bone marrow hypocellularity; decreased bone marrow cellularity; hypocellular bone marrow; reduced bone marrow cell number; reduced bone marrow cellularity
Parent terms: is a abnormal bone marrow cell number

Genes whose perturbation gives this phenotype (2):
- Il2rg (interleukin 2 receptor subunit gamma): PMID:29688994
- Rag1 (recombination activating 1): PMID:29688994
